GO term: lysophosphatidylethanolamine acyltransferase activity
Species: Arabidopsis thaliana
Database: Gene Ontology annotations
Description: Catalysis of the transfer of acyl groups from an acyl-CoA to lysophosphatidylethanolamine.
Identifier: GO:0071618
Parent terms: is a lysophospholipid acyltransferase activity
Aspect: molecular function
Evidence codes: IDA direct assay

Genes annotated directly (2):
- AT1G80950 (Phospholipid/glycerol acyltransferase family protein): enables, IDA PMID:19445718; IDA PMID:28408542
- AT2G45670 (calcineurin B subunit-like protein): enables, IDA PMID:19445718; IDA PMID:28408542
